Gene set: PMC3913057 F3
Species: Homo sapiens
Database: Enrichr library PFOCR Pathways 2023
Study: PMC3913057
Set type: genes read from a pathway figure of a published paper
Resource: https://pfocr.wikipathways.org/

Genes (9):
ELK1, FOS, GRB2, JUN, MAP2K7, MAPK8, MYC, RAF1, SP1
